5alpha-androstane-3beta,17beta-diol dehydrogenase activity (GO:0047024)
Mus musculus, miEAA, GO Annotations indirect mature

microRNAs (4):
mmu-miR-125a-3p, mmu-miR-1955-5p, mmu-miR-298-5p, mmu-miR-709
